# positive regulation of compound eye pigmentation

Organism: Xenopus laevis
Source: Gene Ontology annotations
Aspect: biological process
Evidence codes: IGI genetic interaction

Any process that activates or increases the frequency, rate or extent of establishment of a pattern of pigment in the compound eye.

Genes annotated directly (1):
- hps4.L (HPS4, biogenesis of lysosomal organelles complex 3 subunit 2 L homeolog): acts upstream of or within, IGI (occurs in retinal pigment epithelial cell) PMID:33147376

Identifier: GO:0048078
Parent terms: is a positive regulation of eye pigmentation; is a regulation of compound eye pigmentation
Regulates: positively regulates compound eye pigmentation
